Relations of Homo sapiens SLC25A32 in MSigDB transcription factor motif sets, through Pathway Commons

SLC25A32 has its expression controlled by MAX; MYC.